apolipoprotein A-I receptor activity
Mus musculus, Gene Ontology annotations

Combining with an apolipoprotein A-I receptor ligand and transmitting the signal from one side of the membrane to the other to initiate a change in cell activity.

Identifier: GO:0034188
Parent terms: is a transmembrane signaling receptor activity; is a apolipoprotein receptor activity
Aspect: molecular function
Evidence codes: IBA biological aspect of ancestor; IDA direct assay; IEA electronic annotation; ISO sequence orthology

Genes annotated directly (2):
- Abca1 (ATP-binding cassette, sub-family A member 1): enables, IEA; ISO
- Abca7 (ATP-binding cassette, sub-family A member 7): enables, IDA PMID:12917409; IBA; IEA; ISO
